Organism: Homo sapiens
Source: Enrichr library BioPlex 2017
Set type: proteins that physically interact with the named protein or belong to its complex
Resource: http://bioplex.hms.harvard.edu/

Genes (23):
SNX27, APCDD1, NPB, PLB1, TMEM237, RHOBTB1, DXO, DDX17, HBM, DDX31, UCP2, ZNF491, UQCRQ, ITPRID2, CIART, BRD3, KIR2DS2, TSGA13, FRMD1, WDR6, PCK2, SLC25A15, NMUR2

Set: IGHA2
